Disease: Thyroid Neoplasm
Species: Homo sapiens
Database: DisGeNET, all sources
UMLS: C0040136
Class: Neoplastic Process

Score 0.3 or more (37):
- BRAF (B-Raf proto-oncogene, serine/threonine kinase)
- RET (ret proto-oncogene)
- KRAS (KRas proto-oncogene, GTPase)
- NRAS (NRAS proto-oncogene, GTPase)
- HRAS (HRas proto-oncogene, GTPase)
- CCND1 (cyclin D1)
- MSH6 (mutS homolog 6)
- CXCL8 (C-X-C motif chemokine ligand 8)
- PPARG (peroxisome proliferator activated receptor gamma)
- SLC5A5 (solute carrier family 5 member 5)
- TERT (telomerase reverse transcriptase)
- TP53 (tumor protein p53)
- TSHR (thyroid stimulating hormone receptor)
- NCOA4 (nuclear receptor coactivator 4)
- PTGS2 (prostaglandin-endoperoxide synthase 2)
- TPM3 (tropomyosin 3)
- PRKAR1A (protein kinase cAMP-dependent type I regulatory subunit alpha)
- RAP1GAP (RAP1 GTPase activating protein)
- HIF1A (hypoxia inducible factor 1 subunit alpha)
- IL6 (interleukin 6)
- CCL2 (C-C motif chemokine ligand 2)
- TNF (tumor necrosis factor)
- ENPP2 (ectonucleotide pyrophosphatase/phosphodiesterase 2)
- EPO (erythropoietin)
- EPOR (erythropoietin receptor)
- IL1B (interleukin 1 beta)
- CXCL10 (C-X-C motif chemokine ligand 10)
- PRDM2 (PR/SET domain 2)
- CSF2 (colony stimulating factor 2)
- HPGD (15-hydroxyprostaglandin dehydrogenase)
- IFNA2 (interferon alpha 2)
- PDGFA (platelet derived growth factor subunit A)
- RXRA (retinoid X receptor alpha)
- TPR (translocated promoter region, nuclear basket protein)
- BRD4 (bromodomain containing 4)
- PTGES2 (prostaglandin E synthase 2)
- TCF7L1 (transcription factor 7 like 1)

Score 0.1 to 0.3 (53):
CDKN1A HABP2 CDK1 CP LAMA2 PIK3CA PTEN GNAS MLH1 GDNF EPCAM MSH2 TGFBR2 AKT1 BCL2 BMPR1A CDKN2A CTNNB1 ECE1 EDN3 EDNRB EGFR F9 FOXE1 FN1
LGALS3 LMNA NRTN NTRK1 PIK3CB PIK3CD PIK3CG PMS1 PMS2 MAPK1 TAS2R38 PTCH1 RPS20 TG NKX2-1 TPO VEGFA PAX8 CCDC6 SEMA3C FAN1 MLH3 SGSM3 TPCN1 SEMA4A
HT SEMA3D LOC110806263

Score below 0.1, mostly text-mined (1074):
GSTT1, MMP2, RASSF1, APC, EPHB2, ERBB2, MTOR, MUC1, S100A4, STAT3, TGFB1, XRCC1, HMGA2, CD274, CALCA, CYP19A1, EGF, ESR1, GSTM1, IGF1, KRT19, THRB, VEGFC, MIR146B, FAS,
PTTG1IP, RUNX2, GSTP1, NOTCH1, MAP2K7, THBS1, TIMP1, TP73, XRCC3, CXCR4, TNFSF10, PROM1, PTTG1, SMUG1, ALK, CD44, FGF2, FGFR2, FOLH1, LCN2, SMAD4, MET, MTHFR, SLC26A4, SST,
TFF3, TTF1, MALAT1, BDNF, CDH1, CYP1A1, FHIT, GDF1, HMGA1, FOXA1, ICAM1, IDH1, IDH2, IFI27, IL10, KDR, LOX, MMP9, NFE2L2, PAK1, PCNA, SERPINB5, PSMD9, PTH, RARB,
RNH1, SLC2A1, ZEB1, ZNRD2, DCTN6, PPP1R13L, TMED7, SHC3, ZNF395, ARHGAP24, TICAM2, MIR146A, MIR221, TMED7-TICAM2, PTCSC3, H3P23, PARP1, ALB, AR, ATM, CCND2, ADGRE5, CDK4, CDKN1B, CCR6,
CRABP1, ECM1, EIF1AX, EIF4E, EZH2, GABPA, HSP90AA1, ID1, IGF1R, IGF2, IGFBP7, LEP, MDM2, MEN1, MMP11, MMP14, PKM, PLK1, MAP2K1, PTK2, RAF1, RELA, RLN2, RPE65, SAI1,
SOD3, SPP1, SYT1, HNF1B, TEP1, TP53BP1, TWIST1, UVRAG, RASAL1, TP63, BECN1, IQGAP1, SLIT2, ABCG2, GDF15, BAG3, YAP1, TXNRD2, POSTN, CKAP4, CHEK2, PATZ1, SOSTDC1, HPGDS, ADGRE2,
FBLIM1, TMPRSS4, TCIM, GOPC, GORASP1, WNK1, AFAP1-AS1, SLCO6A1, PRIMA1, SNHG15, GSTK1, MIR126, MIR21, UCA1, NAT2, ACTB, GRK2, APRT, BAAT, BAK1, BSG, BUB1, BUB1B, CAV1, CD40,
CDH6, CDK5, CDKN2B, CDKN2C, CEACAM5, CEBPB, CLU, CCR7, CLDN7, MAPK14, CYP3A4, CYP24A1, DECR1, DIO2, DPP4, RCAN1, ESR2, ETS1, ETV6, FGFR4, FOXO3, FOS, GH1, GNB3, GOT2,
GPER1, GPX3, GSM1, GSTM2, H2AX, HDAC2, NRG1, HSPG2, IL4, CXCR1, INSR, JUN, KIT, LAMB3, TACSTD2, MBD1, MBL2, MFAP1, MGMT, MKI67, MMP1, MST1, MT1G, MT-CO2, MYC,
NFKB1, NME1, NNMT, NRCAM, NTRK3, PDCD1, PDGFB, PDGFRA, PLAU, POU5F1, PTGDS, PTPN11, NECTIN1, RAD51, S100A1, S100B, SDHD, SLC2A3, SNAI1, SRC, SSTR1, SSTR2, STC1, STK11, STRN,
TAF1, TAFAZZIN, THRA, SEC62, TSC2, TSG101, TXN, VDR, VHL, VIM, WT1, TKTL1, BAP1, PPM1D, SPHK1, XPR1, IL32, KL, GRAP2, NR1D1, HDAC9, AKT3, AKAP9, TXNIP, PDPN,
WDR3, UBE2C, ZHX2, DICER1, SIRT3, CBX7, ABI3BP, NUPR1, SNX5, LINC00312, NDUFA13, ABI3, IL23A, ERRFI1, KRT20, ZNF331, SMURF1, NDRG2, C14orf93, MUL1, RASSF5, AFAP1L2, SNHG7, MTDH, CCDC80,
KLB, MIR148A, MIR150, MIR19A, MIR20A, MIR204, MIR205, MIR27A, MIR7-1, MIR7-2, MIR7-3, MIR338, MIR375, MIR497, MIR524, POU5F1P3, POU5F1P4, MIR625, HOTAIR, VTRNA2-1, KLLN, MTCO2P12, H3P10, ABO, ADCYAP1,
PARP4, ADRA1A, ADRA2B, AFM, AHR, ALCAM, ALDH1A1, ALOX12, ALOX15, AMBP, AMH, ANGPT2, ANPEP, ANXA1, ANXA5, ANXA6, APAF1, APEH, APEX1, XIAP, BIRC5, KLK3, FASLG, AQP3, AQP4,
ARAF, ARG1, ARG2, RHOA, RHOB, ARR3, ARSA, ASAH1, ASCL1, ATF1, ATIC, ATP5F1E, BAX, BCAT2, BCR, CEACAM1, BID, BLM, BMP1, BMP4, BRS3, KLF5, BTG1, TSPO, CAPN5,
CA12, DDR1, CALCR, CAMP, CASP8, CASR, CAT, RUNX3, CCKBR, CCNC, CCNE1, CCNG2, CD1D, MS4A1, CD86, CD34, CD40LG, CD63, CD68, CD74, CDH5, CDK2, CDKN1C, CETN1, CNR2,
CNTN1, COL1A1, COL11A2, MAP3K8, CLDN4, CREBBP, CRK, CRYGD, CRYZ, CSF1, CSF1R, CST6, CTAG1B, CCN2, CXADR, CYP2B6, DCN, ACE, AKR1C2, DDIT3, DDT, CYB5R3, NQO1, DIAPH1, SARDH,
DNMT1, DNMT3A, DUSP4, DUSP6, E2F1, EDN1, EDNRA, EGR1, EIF2S1, ELAVL1, ELF3, ELK1, ERBB3, ERCC2, ERCC5, ESRRA, ETFA, EZH1, F3, FABP4, PTK2B, FGF3, VEGFD, FOXM1, FOXO1,
FLT3, FLT4, FOSB, FRA16D, FUCA1, FYN, GAP43, GAPDH, GAS6, GEM, GFRA1, GHRH, GHRHR, GJB3, GPC3, GPD2, CXCR3, GPR42, GPX1, GRB14, CXCL1, GUSB, GYPA, HBB, HDAC1,
HGF, HHEX, HIC1, HLA-C, HLA-G, MR1, HMGB1, HMOX1, FOXA2, HNRNPD, HNRNPF, HOXC10, HPRT1, HPT, HSPA5, HSPA9, TNC, ID3, IFNA1, IFNA13, IFNG, IGF2R, IGFBP5, IGSF1, IL1A,
IL1R1, IL2, CXCR2, IL13RA2, IL17A, IL18, ILK, IDO1, INSL3, IRF5, IRS1, ITGA3, ITGAM, ITGB1, ITGB4, JUNB, JUND, JUP, CD82, KIR2DS5, KIR3DL1, KISS1, KIF22, L1CAM, LASP1,
LDHA, LETM1, LGALS1, LIG4, LIMK1, LOXL2, LPA, LRP1, LRP4, LRPAP1, BCAM, MAD2L1, SMAD3, SMAD7, MC1R, MCL1, MCM7, MDM4, KITLG, MMP7, MMP13, MOS, MRC1, ABCC1, CITED1,
MT1A, MT1M, MT-CO1, MYO1F, MUTYH, MVD, MYCL, MYCN, MYH9, NCAM1, NFIL3, NOTCH3, NOVA1, NPM1, P2RX7, PA2G4, PAEP, REG3A, PRKN, PCBP1, SERPINA5, PCM1, PCSK2, PECAM1, PEG3,
PGF, PGR, PHB1, SERPINA1, SERPINE2, PIN1, PITX2, PLAG1, POU5F1B, PPARA, PPARD, PPP6C, PRKAA1, PRKAA2, PRKAB1, PRKCA, PRKCB, PRKCD, PRKCE, PRKCQ, PRKDC, MAPK3, MAPK8, EIF2AK2, PROX1,
PTGS1, PTH1R, PTMA, PTMAP4, PTMS, PTPN1, PTPN2, PTPRF, PTPRJ, RAD9A, RAD52, RAP1A, RAP1B, RAP2A, RARA, RBBP4, RBP1, OPN1LW, RGS4, RLN1, RNASE3, ABCE1, ROS1, RPL29, RPL36A,
RRAS, RXRG, SORT1, S100A6, SCD, SCN10A, CCL15, CCL20, SDC1, SDC2, SDHB, SDHC, SELP, SGK1, SHH, SKP2, SLC1A3, SLC6A9, SLC7A1, SLC16A2, SLIT3, SLPI, SNAI2, HLTF, FSCN1,
SORD, SOX9, SOX11, SP1, SPG7, SRP72, SSTR3, SSTR4, ST13, STK3, STK4, TBX1, TBX15, HNF1A, TCF3, TCP1, TF, TFAP2B, TGFB3, TIE1, TIMP3, TIMP4, TJP1, TLR3, TLR4,
TPT1, TRPC1, TSC1, TXNRD1, UBE2N, UCHL1, UCP2, UPP1, USF1, USF2, VCP, VDAC2, EZR, WIPF1, WNT5A, WRN, XIST, XRCC2, XRCC4, XRCC5, YES1, YY1, ZIC1, ZNF20, DAP3,
BTG2, IL1R2, NTT, AIMP2, SHOC2, RASSF7, IFT88, SLC7A5, FZD1, FZD4, FZD8, RECK, CAVIN2, TTF2, AGPS, BHLHE40, MADD, PDLIM4, PTCH2, NCOA1, PDE5A, PEA15, CDC23, MBTPS1, RAB11A,
INPP4B, HCAR3, KSR1, CDK5R1, AKAP4, ALDH1A2, SOCS3, SPAG9, CLDN1, SLC16A4, SLC16A3, CCNE2, LPAR2, DHRS3, PDLIM7, S1PR2, KLF4, TRIP13, UBE4A, GSTO1, MAP4K4, NAPSA, CXCL14, MINPP1, CLOCK,
PCLAF, RASSF2, EIF4A3, TOMM20, KEAP1, PJA2, ZBTB5, WDR1, GOLGA5, MED12, NR1I3, RBX1, REC8, HDAC6, HUWE1, PDZK1IP1, PSME3, TRIM13, CTDSPL, SPRY2, TFG, CITED2, NDRG1, BASP1, RAPGEF3,
HMGN4, SEC23B, CIB1, AHSA1, IGF2BP3, KHDRBS1, CXCR6, PTGES3, NES, HPSE, LILRB1, HCP5, C1QL1, PPARGC1A, GADD45G, COPS8, CBX1, RAB40B, TMED10, COPS6, SDS, RAPGEF4, CORO1A, WIF1, SLCO2B1,
CRIPTOP6, COPZ1, KLRK1, MMRN1, RPIA, DKK1, PPRC1, ERC1, KAZN, NEMP1, SASH1, SIRT4, SIRT1, ANGPTL2, LPAR3, SNHG1, PPP1R15A, TRIM29, PRDX5, TMT1A, RNF19A, POT1, WWTR1, LRIG1, POLDIP2,
NOC2L, FGF21, EHF, FOXD3, NOX1, LAT, TSPAN13, DKK3, IL37, PDCD4, RABGEF1, RGCC, NOB1, PYCARD, TFCP2L1, OBP2A, SPANXA1, STOML2, DUOX2, NOX4, DELEC1, IL22, F11R, FOXP3, TCO,
SDF4, ZMYND10, REV1, SIRT7, LARP7, GINS2, GHRL, WWOX, FXYD5, DUOX1, CPSF2, TERF2IP, MIEF1, DLL4, SLC35F2, TRIM44, GATAD2A, SYTL2, RASIP1, TUG1, ATG16L1, PACC1, ZNF654, FBXW7, HEMGN,
LGR4, SAGE1, IL17RB, HIF1AN, MREG, WDR11, ATF7IP, TMEM184C, PAG1, USE1, EMSY, SLC12A9, ACKR3, PCBP4, SLURP1, PELI1, TSE2, AICDA, INTS2, XPO5, SRGAP1, MIB1, SEMA6A, KLHL14, NCOA5,
ANKRD36B, HAMP, CXCL16, IL21, ACE2, LGR6, ALX4, GAS5, TINAGL1, SOX17, HHIP, INF2, CREB3L2, MARCKSL1, GATM, UBE2Z, DUSP26, GGCT, MAPKAP1, FSD1, BHLHE41, TCTN1, RHBDF2, VTCN1, WLS,
FHOD3, PPP1R2C, ULBP2, ITIH5, LIMD2, COL18A1, SPRY4, ITCH, FSD1L, MRO, ING5, PROK1, CARD11, FOXD2-AS1, RTN4IP1, ADGRG7, MASTL, RITA1, MIR22HG, DNER, PKHD1L1, PRDM6, HTRA3, PRRT2, CYTOR,
LINC00313, LMTK3, VASN, NIBAN1, MRGPRX3, MRGPRX4, LRRK2, PPARGC1B, GPR151, MUC15, SPC24, GLIS1, HORMAD2, RDH10, CBLL2, DEUP1, SLC5A8, OXER1, DACT2, GLIS3, ZCCHC12, ZNF367, TMT1B, FLCN, ANO5,
DIPK2A, USF3, UNC5B, GPRC6A, CTAG1A, CASC2, MRGPRX1, NEAT1, ATG9B, TMED10P1, RSPO2, ZNF677, BMP8A, LINC01194, MIRLET7C, MIR100, MIR106A, MIR106B, MIR125A, MIR132, MIR137, MIR139, MIR143, MIR145, MIR154,
MIR15A, MIR17, MIR18A, MIR182, MIR184, MIR196A2, MIR197, MIR200A, MIR206, MIR211, MIR212, MIR214, MIR217, MIR218-1, MIR218-2, MIR222, MIR25, MIR26B, MIR296, MIR299, MIR30A, MIR30D, MIR34A, MIR17HG, NR2F1-AS1,
NRARP, VN1R17P, ZFAS1, GPR166P, MIR326, MIR335, MIR340, MIR369, MIR370, MIR361, MIR383, DUXAP9, MIR429, MIR451A, MIR510, RASSF10, PARP4P2, LOC646736, CXADRP1, MIR539, MIR592, MIR622, MIR639, MIR650, POTEF,
UNC5B-AS1, MIR875, MIR873, MIR885, TMC6, MIR1225, MANCR, MIR4319, PROX1-AS1, CCAT1, MICA, KLRC4-KLRK1, SPRY4-IT1, FALEC, OPCML-IT1, BANCR, LINC00210, FOXD3-AS1, PANDAR, DARS1-AS1, PTCSC2, LINC01410, H3P17, H3P47
